# bleb assembly (GO:0032060)

Organism: Homo sapiens
Source: miEAA, GO Annotations indirect mature

microRNAs (201):
hsa-miR-548aq-3p, hsa-miR-361-3p, hsa-miR-490-5p, hsa-miR-3187-3p, hsa-miR-1290, hsa-miR-4423-3p, hsa-miR-4251, hsa-miR-18a-5p, hsa-miR-153-5p, hsa-miR-631, hsa-miR-3167, hsa-miR-3165, hsa-miR-192-5p, hsa-miR-182-5p, hsa-miR-378a-5p, hsa-miR-1911-3p, hsa-miR-1272, hsa-miR-4684-3p, hsa-miR-301b-5p, hsa-miR-4765, hsa-miR-4635, hsa-miR-4717-3p, hsa-miR-4653-5p, hsa-miR-6873-3p, hsa-miR-4493,
hsa-miR-4790-3p, hsa-miR-6514-3p, hsa-miR-6880-3p, hsa-miR-6131, hsa-miR-4328, hsa-miR-5002-5p, hsa-miR-6771-3p, hsa-miR-4284, hsa-miR-3682-3p, hsa-miR-152-3p, hsa-miR-6821-3p, hsa-miR-4684-5p, hsa-miR-4312, hsa-miR-4753-3p, hsa-miR-548c-3p, hsa-miR-8063, hsa-miR-4648, hsa-miR-200c-3p, hsa-miR-4680-5p, hsa-miR-136-3p, hsa-miR-155-5p, hsa-miR-4276, hsa-miR-1468-3p, hsa-miR-9-3p, hsa-miR-5703,
hsa-miR-548am-3p, hsa-miR-3943, hsa-miR-3620-3p, hsa-miR-486-3p, hsa-miR-4252, hsa-miR-7158-3p, hsa-miR-122-5p, hsa-miR-146b-5p, hsa-miR-548aj-3p, hsa-miR-501-3p, hsa-miR-4435, hsa-miR-6126, hsa-miR-218-5p, hsa-miR-615-3p, hsa-miR-150-5p, hsa-miR-548s, hsa-miR-4682, hsa-miR-4481, hsa-miR-6747-3p, hsa-miR-29c-3p, hsa-miR-3675-3p, hsa-miR-24-3p, hsa-miR-3663-5p, hsa-miR-3908, hsa-miR-1256,
hsa-miR-3191-5p, hsa-miR-6079, hsa-miR-4434, hsa-miR-548x-5p, hsa-miR-589-5p, hsa-miR-9-5p, hsa-miR-4768-5p, hsa-miR-5094, hsa-miR-548aw, hsa-miR-1233-5p, hsa-miR-5582-5p, hsa-miR-3926, hsa-miR-4745-5p, hsa-miR-588, hsa-miR-5047, hsa-miR-6790-3p, hsa-miR-6806-5p, hsa-miR-548aj-5p, hsa-miR-6847-3p, hsa-miR-548f-5p, hsa-miR-4433b-3p, hsa-miR-4433a-3p, hsa-miR-29a-3p, hsa-miR-4721, hsa-miR-6880-5p,
hsa-miR-7156-3p, hsa-miR-544b, hsa-miR-375-3p, hsa-miR-1301-3p, hsa-miR-4802-3p, hsa-miR-6778-5p, hsa-miR-605-3p, hsa-miR-124-3p, hsa-miR-6778-3p, hsa-miR-4533, hsa-miR-8070, hsa-miR-146a-3p, hsa-miR-627-3p, hsa-miR-125a-3p, hsa-miR-4516, hsa-miR-1263, hsa-miR-34a-5p, hsa-miR-5088-5p, hsa-miR-500b-3p, hsa-miR-1296-3p, hsa-miR-5581-3p, hsa-miR-29b-3p, hsa-miR-8071, hsa-miR-665, hsa-miR-764,
hsa-miR-335-5p, hsa-miR-1250-3p, hsa-miR-1-3p, hsa-miR-26b-5p, hsa-miR-587, hsa-miR-3151-5p, hsa-miR-3934-5p, hsa-miR-6753-5p, hsa-miR-1200, hsa-miR-520h, hsa-miR-4691-3p, hsa-miR-216b-5p, hsa-miR-7110-3p, hsa-miR-6515-5p, hsa-let-7a-5p, hsa-miR-3119, hsa-miR-181a-2-3p, hsa-miR-3202, hsa-miR-4755-3p, hsa-miR-1252-5p, hsa-miR-10a-5p, hsa-miR-6759-3p, hsa-miR-4654, hsa-miR-6797-5p, hsa-miR-186-5p,
hsa-miR-548x-3p, hsa-miR-7153-5p, hsa-miR-876-5p, hsa-miR-4437, hsa-miR-513b-3p, hsa-miR-3149, hsa-miR-4524b-3p, hsa-miR-301a-5p, hsa-miR-651-3p, hsa-miR-214-5p, hsa-miR-640, hsa-miR-203b-3p, hsa-miR-1324, hsa-miR-6811-3p, hsa-miR-548j-3p, hsa-miR-6833-3p, hsa-miR-5190, hsa-miR-502-3p, hsa-miR-4443, hsa-miR-767-5p, hsa-miR-4701-5p, hsa-miR-5693, hsa-miR-383-3p, hsa-miR-218-1-3p, hsa-miR-6817-3p,
hsa-miR-4324, hsa-miR-186-3p, hsa-miR-130b-5p, hsa-miR-7977, hsa-miR-548g-5p, hsa-miR-193b-3p, hsa-miR-6077, hsa-miR-129-5p, hsa-miR-1249-5p, hsa-miR-3622a-5p, hsa-miR-3921, hsa-miR-520g-3p, hsa-miR-4769-5p, hsa-miR-4531, hsa-miR-7-5p, hsa-miR-5004-3p, hsa-miR-6809-3p, hsa-miR-3185, hsa-miR-765, hsa-miR-299-3p, hsa-miR-548ah-3p, hsa-miR-146a-5p, hsa-miR-7850-5p, hsa-miR-3661, hsa-miR-150-3p,
hsa-miR-548ae-3p
